Estrogen metabolism
Homo sapiens, miEAA, miRPathDB WikiPathways mature

microRNAs (4):
hsa-miR-200c-5p hsa-miR-6888-3p hsa-miR-3976 hsa-miR-3120-5p
